Organism: Homo sapiens
Source: Harmonizome dataset DISEASES Experimental Gene-Disease Association Evidence Scores 2025
Set type: disease
Association: gene-disease associations by integrating evidence from experimental studies
Measurement: genetic association by data aggregation from genome-wide association and other genetic association studies

Genes (58):
PRSS1, EPHB6, PRSS2, TBC1D8B, MORC4, NUP62CL, RBM41, RIPPLY1, CLDN2, TRPV6, CASP9, DNAJC16, CTRC, CELA2A, EFHD2, CELA2B, FHAD1, RNF128, RADX, ABCG5, ABCG8, DYNC2LI1, LRPPRC, PLEKHH2, AGMAT,
DDI2, ADAMTS18, MED8, C1orf210, HYI, EBNA1BP2, SZT2, CDC20, TMEM125, ELOVL1, MPL, TIE1, CFDP1, ZFP1, BCAR1, CTRB1, CTRB2, CPA4, CPA5, CPA2, TMEM209, SSMEM1, HECTD4, PLEKHM2, NIBAN2,
LRSAM1, C5orf46, SPINK1, STXBP1, JAKMIP2, SCGB3A2, PTRH1, PWWP3B

Gene set: Pancreatitis
Inflammation of the pancreas.. INFLAMMATION of the PANCREAS. Pancreatitis is classified as acute unless there are computed tomographic or endoscopic retrograde cholangiopancreatographic findings of CHRONIC PANCREATITIS (International Symposium on Acute Pancreatitis, Atlanta, 1992). The two most common forms of acute pancreatitis are ALCOHOLIC PANCREATITIS and gallstone pancreatitis. (Experimental Factor Ontology, EFO_0000278)
